Bacterial meningitis
Homo sapiens, Enrichr library Rare Diseases AutoRIF ARCHS4 Predictions

Set type: genes associated with a disease
Resource: https://amp.pharm.mssm.edu/geneshot/

Genes (200):
C1QC, OSCAR, CH507-9B2.1, GBP2, CYBA, PLAUR, C5AR1, CTSH, SPSB1, MMP19, TYROBP, CLEC5A, LITAF, LILRB5, COXFA4L3, GM2A, PARP12, PARP10, IL1RN, ACP5, TICAM1, PLEKHO1, CXCL3, NUCB1, RELB,
RAB7B, FTL, TNFRSF1A, NINJ1, TCIRG1, OASL, FCER1G, NFKBIE, STK40, CD163, MAN2B1, ZNF710, SIRPA, NIPAL4, ITGAX, CTSZ, MMP9, PFKFB3, PTGS2, PPP1R18, RHOG, ARRB2, MSC, NFKB1, EHBP1L1,
ADORA2A, CD14, GRN, C3AR1, LILRB2, ABCD1, CD40, RAB20, SECTM1, ANXA11, PRKCD, GPR132, CREG1, RAB35, PPIF, CASP5, SOD2, SLAMF7, TRIP10, CD274, RASSF4, CSF1R, IER3, SERPINB2, IRAK2,
IFNGR2, GPR84, ELF4, GRINA, STX11, SPI1, RNF19B, IL13RA1, CXCL16, BCL3, LAMP1, ACOD1, SPHK1, IFI30, SBNO2, TLR8, ARHGAP31, STAT6, CCR5, ZC3H12A, CTSD, PIK3R5, HLA-A, SLC2A6, PTPN1,
TLR2, PLEKHM2, CD68, IRF5, SLC15A3, TRAF1, CTSS, AMPD3, PSAP, IL1B, DHX58, PLEKHO2, RAB5C, SRC, PIM3, TMEM127, METRNL, FLVCR2, TNFAIP2, LAPTM5, TNIP1, LILRB4, FURIN, MYO9B, OGFR,
ARHGEF11, TAP1, PIK3AP1, ICAM1, EMILIN2, HCK, CHMP4B, SOCS3, ADGRE2, HELZ2, ACSL1, PILRA, ARHGEF2, APOBR, VSIG4, NFKB2, CHST15, DRAM1, SQOR, TMBIM1, TNFRSF14, CYBB, UNC93B1, LILRB1, GRAMD1A,
LILRB3, MGAT1, TNF, CCRL2, FOSL2, THEMIS2, CCR1, IL27, LGALS9, IL10RA, GNAI2, SIGLEC9, MAP2K3, ARAP1, NCF2, TNFRSF1B, MAPKAPK2, TYMP, TRIM25, TOM1, ELL, FCGRT, CXCL8, CD4, RAPGEF1,
STAB1, LACTB, AQP9, CYP27A1, LAP3, NR1H3, FTH1, NOD2, LYN, C1QA, CEBPB, MOB3C, EHD1, CAPG, ACP2, SIGLEC1, VASP, EFHD2, AP5B1, NPL, RPS6KA1, KMO, CTSB, SLC43A2, GAA
